Gene set: Regulation of Microtubule-Based Movement (GO:0060632)
Species: Homo sapiens
Database: Enrichr library GO Biological Process 2026
Set type: genes annotated to a Gene Ontology biological process
Resource: http://www.geneontology.org/

Genes (17):
DRC1, DRC2, MAPT, LAMP1, CLXN, NEFH, CFAP298, FNTB, APC, FNTA, HAP1, IGBP1, HDAC6, TTC21B, DYNLT2B, MAP4, MAP2
